# rRNA (adenine-N6-)-methyltransferase activity

Organism: Pseudomonas aeruginosa PAO1
Source: Gene Ontology annotations
Aspect: molecular function
Evidence codes: IEA electronic annotation

Catalysis of the reaction: adenosine in rRNA + S-adenosyl-L-methionine = H+ + N(6)-methyladenosine in rRNA + S-adenosyl-L-homocysteine.

Genes annotated directly (1):
- PA3840 (SAM-dependent methyltransferase): enables, IEA

Further genes annotated to more specific terms (1):
PA5019

Identifier: GO:0008988
Parent terms: is a N-methyltransferase activity; is a rRNA (adenine) methyltransferase activity
Child terms with annotated genes: 23S rRNA (adenine(2030)-N(6))-methyltransferase activity (1); 23S rRNA (adenine(1618)-N(6))-methyltransferase activity (1)
